Organism: Mus musculus
Source: MSigDB 2026.2.Mm, Mammalian Phenotype Ontology

Members (360):
Ampd2 Ezh2 Acot5 Mgat4a Sik3 Lcn2 Dennd5b Hrh1 Usp24 Kif2c Nwd1 Pck1 Nexmif Zdhhc4 Lipc Lpin2 Irs1 Galr3 Sirt3 Piezo2 Gucy2c Phkb Acot12 Msto1 Gnas
Cstb Rasal3 Nr0b2 L3mbtl3 Retreg3 Itgbl1 Scarb1 Col9a3 Bbs2 Arid3a Rgs9 Plvap Cth Lipe Pgrmc1 Phrf1 Sik2 Snap25 Rrm2b Gnao1 Slc38a10 Osbpl8 Vcp Galnt2 Rbm20
Trabd2b Fabp3 Csf2 C1qtnf12 Esrra Fto Mecp2 Lipa Ffar4 Kctd1 Lst1 Ipo7 Cdc20b Lrp6 Brd2 Pcsk9 Aldoc Wrn Ppargc1b 2010003K11Rik Abcg5 Col18a1 Aqp8 Khk Egr1
Atp10a Orm2 Ppara Runx1t1 Exph5 Ddhd2 Pnpla3 Abca1 Rgn Ube2b Fgf21 Ankrd26 Cacfd1 Pparg Acot11 Lgals3 Hoxa2 Ppme1 Otud3 Bco2 Abhd15 Gpihbp1 Adipoq Tnfaip1 Pdgfrb
Gprc6a Vldlr Rapgef3 Tgfa C1qtnf1 Trim13 Ffar1 Pex1 Ermn Lpl Gpr12 Gk5 Apoa5 Gna11 Lep Sdc2 Ints12 Ces2a Nr3c1 Kbtbd2 Cebpa Pex11a Aida Scrib Mir122
Pm20d1 Apoc4 Aqp9 Plekhh1 Nmu Nodal Rab28 Cyb561 C2cd5 Slc25a13 Abcg8 Thrb Pde3b Slc25a47 Txnip Gm26330 Mir378a Acsm3 Enho Sesn2 Stag1 Prox1 Phb1 Il10 Sln
Pttg1 Scp2 Klf15 Colec10 Foxa2 Opa3 Nuak2 Apoc1 Cog2 Cpe Neil1 Gpr45 Ninj2 Apoa1 Plagl2 Apob Ccdc18 Cep19 Eci1 Gars1 Baat Tra2b Ube3c Rnf10 Clock
Cyp27a1 Lmna Thsd7b Wdfy2 Apoc2 Ccnq Abhd5 Plscr3 Ceacam2 Lipi Pls3 Mta1 Larp6 Ppa1 Adcy10 Cdk4 G6pc1 Gck Apoe Apc Trim37 Muc2 Ncoa3 Myo18b Uox
Tm6sf2 Serpina12 Lmf1 Prdx5 Cpt1c Ercc1 Tpcn2 Ldlrap1 Hadh Cd36 Alad Il21r Pnpla2 Zc3h12c Gpr61 Padi4 Nos1 Grm3 Syne3 Glg1 Nxn mt-Tl1 Akp3 Rpl26 Nos2
Crtc1 Ces1g Oma1 Adcyap1 Slc37a4 Dnajc2 Zranb3 Steap4 Agtrap Lypd3 Asic1 Cyp19a1 Hmgcr Pon3 Irs2 Kdm3a Il25 Trpc2 Neu2 Sirt7 Pdzd8 Osmr Marchf8 Abcg1 Slc5a10
Lpin1 Pax5 Kcna6 Trappc9 Adipor1 Sidt2 Hint2 Tm9sf3 Lyplal1 Ghrhr Epx Echdc1 Nos3 Adgrg6 Fhip2b Fads2 Lepr Nr1h4 Tmem237 Lamb2 Socs2 Col9a2 Cib2 Plin5 Bhmt
Iigp1c C1qtnf2 Nqo1 Ecscr Zeb1 Wnt3a Gt(ROSA)26Sor Ptcd1 Gpr26 Slc40a1 Prkab2 Kif12 Boc Rwdd1 Insr Cdkal1 Epm2a Slc39a8 Gramd1c Dbi Tlr5 Kif18b Elovl6 Agpat2 Fgl1
Prlh Nfasc Chka Mttp Mc4r Iars1 Rras Tsga13 Hsd17b13 Gys2 Pank1 Prf1 Msi2 Xdh Alms1 Cav1 Serpina3c Akr1b7 Klhl5 Rhobtb1 Ncoa5 Serac1 Soat2 Hmgcs2 Acacb
Ralgapa1 C1qtnf9 Cavin1 Ppp1r3c Pik3c2g Lactb Oca2 Nlrp3 Ldlr Cebpb Pnpla1 Lipg Bscl2 Nrxn2 Gm5127 Kmt2b Hsd3b7 Raly C3 Sclt1 Atn1 Nadk2 Lcat Shld1 Sec61a1
Nsmce1 Otc Col4a5 Xrcc5 Tub Ppard Pak1 Pcmt1 Nisch Bmal1

Gene list: MP_INCREASED_TRIGLYCERIDE_LEVEL
greater concentration of naturally occurring esters of three fatty acids and glycerol; triglycerides are widespread in adipose tissue, commonly circulate in the blood in the form of lipoproteins, and are involved in the process of bidirectional transference of adipose fat and blood glucose with the liver
Exact source: MP:0005317
